Organism: Homo sapiens
Source: ChEA3 tissue library, lung
Content: genes co-expressed with the factor in samples of this tissue

Co-expressed genes (299):
RC3H1, JMJD1C, NEDD9, MAP3K2, PATJ, HIPK3, PARP14, AKAP9, ELK4, BAZ2B, HIVEP1, RNF168, GOLGB1, VPS13C, BMPR2, MED13L, ABCA5, KMT2C, XRN1, SENP6, CCDC186, SETX, UBR2, S1PR2, RNF217,
GMFB, INSR, EFNA5, UTRN, RALGAPA2, SPG11, TPH1, HEPACAM, DICER1, NCALD, CHD2, USP53, PHC3, PLCE1, DGKH, ZNG1C, SERINC5, FGD4, BRAF, ZFYVE16, N4BP2L2, AFF1, SCAF11, PLEKHG1, DOP1A,
NPIPB4, TBL1XR1, PPP1R12B, DDX6, KDM7A, RP11-44M6.3, ZNF302, ZNF397, RPSAP48, CACNA1D, CHD9, UBR3, WSB1, CPEB4, BRWD1, PDLIM3, VPS13D, KANSL1L, PLXDC2, DOCK4, DYRK1A, SLK, DMXL1, MON2, ETNK1,
SESTD1, BLTP1, AKAP13, CFLAR, DST, MACF1, KCNJ15, NFIA, SMC5, SHROOM4, RAPGEF5, CASD1, PIK3CA, ITSN2, AKAP11, AHR, ATP11B, BMPR1B, INO80D, TACC1, NDUFV3, WDR91, DMTF1, RIPOR2, UBN2,
ITGB6, DNAAF9, MYCBP2, USP34, SGK1, MAST4, NHSL1, ATXN7, SETBP1, TNRC6B, MARCHF6, GON4L, PREX2, TCF4, PCM1, NKTR, RP11-274B21.1, ATRX, LRRC69, STAT3, ZC3H11A, NAIP, CDK13, CD46, FILIP1,
KLHL24, NPM1P40, FZD5, FBXO11, LPP, GCC2, GOLM2, COBLL1, MED13, WDFY3, KIDINS220, PHIP, SYNE1, USP54, RANBP2, SMG1P1, MEF2A, ZBTB44, TULP4, ATAD2B, ATOSA, ASH1L, SMG1, USP8, KATNBL1,
HERC1, ARRDC3, RNF213, ACOX1, CHD1, NCOA2, MAGI3, ZNF121, YY1P1, SOS2, TTC28, ATG2B, PHACTR2, RBM26, KIF13B, CPLANE1, TRANK1, WNK1, RGPD6, TEP1, RNF180, TANC1, FAM20A, CXCL14, SUSD6,
AFDN, RICTOR, HOOK3, PDZD2, ZNF460, ZBTB20, PARP9, PTPRE, TMTC2, BTAF1, MFN1, ZNF33A, TCIM, PRDM2, WASHC4, PCDH17, ZDHHC17, SESN3, SPG7, PRSS48, FLRT3, LNPEP, NEUROD2, PGGT1B, QKI,
KANSL1, NPIPB5, JAK2, TNFSF13B, RB1CC1, FCHO2, NRSN1, MYO6, AASS, FNDC3B, NIPBL, ACAP2, GAB1, CEP350, RP1-224A6.8, KIAA1217, HMCN1, COL4A3, NEBL, PPP1R15B, RUFY3, DIPK2A, VPS54, VPS36, RP11-38O23.4,
CCDC102B, NIPAL2, PIK3C2A, TARBP1, ALPK3, TMEM14EP, PLXNC1, BPTF, TTC14, GPR17, ANKRD36, CCNT2, EPC2, COL6A6, EVI5, RP11-437B10.1, RBMS3, MTMR10, DDX17, SETD2, ATXN1, VPS13A, MDM4, ETS2, ARHGEF12,
BMP2K, ZDHHC21, ARID1B, RNPC3, DTX3L, WDR26, STAM2, STAT2, ZBTB37, RBMS1, TNFSF10, PHF3, DNAJC3, CEP290, RP11-415D17.1, PLXNA2, ATAD3C, OXA1L, NR3C2, DOCK9, AP000769.1, RP11-21M7.2, EP300, SNX13, EOGT,
RAB11FIP1, NBEAL1, HIPK1, PLEKHM1P1, GPCPD1, TRIP11, MTRNR2L11, DDX60L, BTG2, TET2, BTBD7P1, VPS8, MARF1, ARHGAP12, MYO7B, GNAQ, WWP1, RP11-848G14.5, HECTD4, RP11-631M6.3, ANKRD6, ITPR1, STEAP4, MRTFB

Transcription factor: SKIL (SKI like proto-oncogene)
